phosphatidylcholine-sterol O-acyltransferase activity
Danio rerio, Gene Ontology annotations

Catalysis of the reaction: phosphatidylcholine + a sterol = a sterol ester + 1-acylglycerophosphocholine.

Identifier: GO:0004607
Parent terms: is a acyltransferase activity, transferring groups other than amino-acyl groups
Aspect: molecular function
Evidence codes: IBA biological aspect of ancestor; IEA electronic annotation

Genes annotated directly (1):
- lcat (lecithin-cholesterol acyltransferase): enables, IEA; IBA
